Whole body fat mass 23100 raw
Homo sapiens, Enrichr library UK Biobank GWAS v1

Set type: genes mapped to variants associated with a trait
Resource: https://www.ukbiobank.ac.uk/tag/gwas/

Genes (542):
AADAT, ABHD17C, ACAN, ACO1, ACVR2A, ADAMTS10, ADAMTS14, ADAMTS17, ADAMTS9, ADAMTSL3, ADARB1, ADCY3, ADCY5, ADCY9, ADGRB2, ADGRL2, ADH1B, ADK, ADPGK, AFF3, AGAP1, AGBL2, AGBL4, AK5, AKAP6,
AKT3, ALKAL2, ALPK3, ANAPC10, ANAPC7, ANGPTL7, ANKRD11, ANKRD31, ANKS1B, ANTXR2, AP3B1, APC, AR, ARHGAP15, ARHGAP20, ARHGEF26, ARHGEF6, ARPP21, AS3MT, ASCL4, ASIC2, ASXL3, ATP2B1, ATP5MF-PTCD1, ATP6V0A2,
AUTS2, AXIN1, B3GAT1, BAG6, BCL11B, BCL2, BCL7A, BDNF, BEND5, BLK, BMAL1, BNC2, BORCS7, BPTF, BRINP3, BRSK2, BTD, C12orf42, C14orf39, C4orf33, CACNA1C, CADM2, CADPS, CADPS2, CALCA,
CAMK1G, CAMTA1, CARMIL1, CARNS1, CBLL2, CCDC171, CCDC85A, CCER1, CCND2, CCND3, CCNE1, CCNH, CDC27, CDH11, CDH13, CDH20, CDH7, CDK5RAP1, CDK6, CELF1, CENPC, CEP120, CGGBP1, CHFR, CHIC1,
CHORDC1, CHRDL1, CIRSR, CIT, CNBD2, COBLL1, COX6A1, CPNE4, CPS1, CRH, CRIM1, CRTAC1, CRTC1, CSMD2, CTBP2, CWH43, CXXC5, DACH2, DACT1, DAXX, DCAF8L2, DCST2, DDC, DEFB112, DIAPH3,
DIS3L, DLG2, DLG4, DLK1, DMD, DMXL2, DNAJB4, DNAJC1, DNAJC27, DOCK11, DOCK3, DPYD, DUSP13B, DUSP6, E2F3, EBF1, EBF2, EDA2R, EFEMP1, EFNA5, EHBP1, EIF3C, ENAH, EPB41L4B, EPHA3,
ERBB4, ESRP1, ETAA1, ETS2, ETV5, EYS, FAIM2, FAM13A, FAM182B, FAM220A, FAM9B, FANCD2, FANCL, FBXL17, FEZF1, FHIT, FIBCD1, FLT3, FOXO3, FOXP1, FPGT-TNNI3K, FREM1, FRG1BP, FTO, GABBR1,
GABRB3, GADD45G, GAK, GATB, GBE1, GCKR, GFRA2, GGNBP2, GIPR, GIT1, GMDS, GNA12, GNAT2, GNPDA2, GP2, GPR137, GPR151, GPR26, GPR61, GRIA1, GRID1, GRM4, GRP, GTF3A, H2BC6,
H4C6, HAT1, HEY2, HINT1, HIVEP1, HIVEP2, HIVEP3, HLA-A, HLA-DQB1, HMBS, HMGA2, HMGB1, HNF1A, HNF4G, HOMEZ, HOXA9, HR, HRH4, HS6ST3, HSD17B12, HTR1A, HTT, HUWE1, ID4, IGF1R,
IGF2BP1, IL12RB1, IL27, ILRUN, INSYN1, IPO9, IQSEC1, IRF2BPL, IRS1, ISL1, ITGAL, ITM2A, ITSN2, JADE2, JAKMIP3, JHY, KCNB2, KCND3, KCNH2, KCNH5, KCNK3, KCNMA1, KCNT2, KDM2B, KIT,
KLF14, KLF16, KLHL24, KMT5A, KNTC1, KRTAP4-16, KRTCAP2, KSR2, L3MBTL3, LCORL, LDLRAD4, LIN28B, LINC01556, LINGO1, LINGO2, LMO3, LMX1B, LONRF2, LPA, LRFN2, LRFN4, LRFN5, LRRC37A2, LTBP3, LUZP1,
LYPLAL1, LYZL4, MACF1, MACROD2, MAD1L1, MAFB, MAFF, MAGEE2, MAML3, MAN1A1, MAP2K5, MAPK14, MAPK6, MAPKAPK3, MAPT, MAST3, MAST4, MC3R, MC4R, MCHR2, MDGA2, MED13L, MED23, MEF2C, METTL3,
METTL4, MEX3A, MIB2, MLLT10, MMP24, MMS22L, MPPED2, MRAS, MST1R, MTMR11, MUCL3, MVK, MYO19, MYO1E, NAALAD2, NECTIN2, NEDD1, NEGR1, NEO1, NFAT5, NFIL3, NFU1, NIM1K, NINL, NLGN1,
NPIPB6, NR2F1, NRP1, NRXN3, NSUN3, NTM, NTNG1, NUDT12, OLFM3, OLFM4, OPRM1, OPTC, OR5V1, OTOL1, OTUD7B, PACS1, PARD3B, PATJ, PAX2, PCDH17, PCDH18, PCSK1, PDCD6, PDE1C, PDE4B,
PDILT, PDS5B, PDZRN4, PEPD, PHACTR1, PHC2, PHF2, PHF21A, PIK3C3, PINX1, PKD1, PKHD1, PLA2G6, PLCG1, PLEKHA1, PMFBP1, POC5, POM121C, POM121L2, POU6F2, PPARA, PPARD, PPARG, PPFIA3, PPL,
PPP1CB, PRDM4, PRKAR2A, PRKD1, PRMT6, PROCR, PROS1, PRRC2A, PRSS16, PSD4, PSMD9, PTBP2, PTGFR, PURG, QKI, RAB27B, RABEP1, RABGAP1L, RALY, RANBP17, RAPGEF6, RARB, RASA2, RASGEF1B, RBM26,
RCC1L, RELN, RHOA, RILPL2, RIT2, RMC1, RNF5, RPS6KA5, RPTOR, RRAGD, RRAS2, RSRC2, RSU1, RTN4, RTN4RL1, SATB1, SCAND3, SCGN, SCN2A, SCYL1, SEC16B, SEL1L, SEMA6D, SETBP1, SETD5,
SGCZ, SGO1, SH2B1, SHTN1, SIK3, SKAP1, SLC16A2, SLC16A7, SLC22A3, SLC25A37, SLC2A2, SLC30A10, SLC37A1, SLC39A11, SLC39A8, SLC8A1, SLCO3A1, SLIT2, SLITRK6, SMAD3, SNX11, SNX19, SOS2, SOX5, SPATA19,
SPHKAP, SPRING1, SPRY4, SRRM2, SSBP2, SSBP3, ST7L, STAG1, STK24, STX1B, STXBP6, SULF2, SYT14, SYT16, TAFA2, TAL1, TARS2, TCERG1L, TCF7L2, TEAD1, TEF, TEX10, TEX29, TFAP2B, TLR4,
TMEFF2, TMEM161B, TMEM165, TMEM18, TMEM182, TMEM219, TMEM60, TNKS, TNRC6A, TOM1L1, TOPAZ1, TPTE2, TRAF3, TRIB1, TRIM13, TRIM26, TRIM66, TRIP12, TRPS1, TSHZ2, TSNARE1, TTC12, TTLL11, TUBB, UBE2E3,
UBE3D, UBTF, UBXN7, ULK4, UNC5C, UNC79, UPK3B, VEGFA, VIRMA, WBP2, WDR11, WNK1, WSCD2, WWP2, XXYLT1, YARS1, YTHDF3, YWHAB, ZBTB38, ZBTB7A, ZBTB7C, ZC3H4, ZCCHC4, ZDHHC21, ZEB2,
ZFAT, ZFHX3, ZFHX4, ZFP64, ZFYVE1, ZGPAT, ZIC3, ZMIZ2, ZMYM2, ZNF101, ZNF165, ZNF19, ZNF322, ZNF664, ZSCAN2, ZSCAN9, ZZEF1
